Sexual Violence
Homo sapiens, DisGeNET, all sources

UMLS: C3489576
Class: Mental or Behavioral Dysfunction

Score below 0.1, mostly text-mined (6):
- CRP (C-reactive protein)
- OGG1 (8-oxoguanine DNA glycosylase)
- PNOC (prepronociceptin)
- TNF (tumor necrosis factor)
- TTR (transthyretin)
- MTA2 (metastasis associated 1 family member 2)
